Organism: Homo sapiens
Source: PathWhiz, Enrichment Map gene sets

Genes (13):
ALDOA, DERA, FBP1, G6pdx, GPI, PFKL, PGLS, PGM1, PRPS1, RBKS, RPIA, TALDO1, TKT

Pathway: Pentose Phosphate Pathway
Identifier: PW088358
